# GOBP_POSITIVE_REGULATION_OF_MITOCHONDRIAL_FUSION

Organism: Homo sapiens
Source: MSigDB 2026.2.Hs, GO biological process

positive regulation of mitochondrial fusion

Members (5):
MIEF1, MSTO1, PLD6, PRKN, YME1L1

Exact source: GO:0010636
